GOBP_GENOMIC_IMPRINTING
Homo sapiens, MSigDB 2026.2.Hs, GO biological process

genomic imprinting

Exact source: GO:0071514

Members (11):
- CTCF (CCCTC-binding factor)
- CTCFL (CCCTC-binding factor like)
- DIRAS3 (DIRAS family GTPase 3)
- DNMT3L (DNA methyltransferase 3 like)
- GABRB3 (gamma-aminobutyric acid type A receptor subunit beta3)
- IGF2 (insulin like growth factor 2)
- KDM1B (lysine demethylase 1B)
- MECP2 (methyl-CpG binding protein 2)
- PRMT7 (protein arginine methyltransferase 7)
- ZDBF2 (zinc finger DBF-type containing 2)
- ZFP57 (ZFP57 zinc finger protein)
